Organism: Mus musculus
Source: miEAA, NPInter mature

microRNAs (23):
- mmu-miR-1192
- mmu-miR-130a-3p
- mmu-miR-130b-3p
- mmu-miR-142a-3p
- mmu-miR-183-3p
- mmu-miR-1958
- mmu-miR-24-1-5p
- mmu-miR-24-2-5p
- mmu-miR-291b-3p
- mmu-miR-29a-3p
- mmu-miR-301a-3p
- mmu-miR-301b-3p
- mmu-miR-302b-3p
- mmu-miR-302c-3p
- mmu-miR-340-3p
- mmu-miR-463-3p
- mmu-miR-466g
- mmu-miR-488-3p
- mmu-miR-495-3p
- mmu-miR-532-3p
- mmu-miR-721
- mmu-miR-7a-1-3p
- mmu-miR-871-5p

microRNA set: D6Wsu163e
